# presynaptic cytosol

Organism: Caenorhabditis elegans
Source: Gene Ontology annotations
Aspect: cellular component
Evidence codes: IBA biological aspect of ancestor; IDA direct assay; IMP mutant phenotype

The region of the cytosol consisting of all cytosol that is part of the presynapse.

Genes annotated directly (2):
- alfa-1 (ALS/FTD Associated gene homolog): is active in, IBA
- mig-10 (Abnormal cell migration protein 10): is active in, IDA PMID:23028145; IMP PMID:23028145

Identifier: GO:0099523
Parent terms: is a cytosol; part of presynapse
